# oocyte/zygote/embryo maturation arrest 17

Organism: Homo sapiens
Source: GenCC gene-disease validity submissions

Genes (1):
- KPNA7 (karyopherin subunit alpha 7): strong (autosomal recessive, Labcorp Genetics (formerly Invitae)) PMID:36647821

Identifier: MONDO:0957220
